# GO0033189 response to vitamin a

Organism: Homo sapiens
Source: miEAA, miRWalk GO mature

microRNAs (19):
- hsa-miR-26b-5p
- hsa-miR-130b-3p
- hsa-miR-30d-5p
- hsa-miR-215-5p
- hsa-miR-335-5p
- hsa-miR-132-3p
- hsa-miR-27b-3p
- hsa-miR-34a-5p
- hsa-miR-9-5p
- hsa-miR-92a-3p
- hsa-miR-138-5p
- hsa-miR-7-5p
- hsa-miR-455-3p
- hsa-miR-20b-5p
- hsa-miR-222-3p
- hsa-miR-1-3p
- hsa-miR-130a-3p
- hsa-miR-30a-5p
- hsa-miR-192-5p
